Organism: Danio rerio
Source: Gene Ontology annotations
Aspect: biological process
Evidence codes: IBA biological aspect of ancestor; IEA electronic annotation; ISS sequence or structural similarity

Genes annotated directly (6):
- afmid (arylformamidase): involved in, IEA; IBA
- haao (3-hydroxyanthranilate 3,4-dioxygenase): involved in, IEA
- kmo (kynurenine 3-monooxygenase): involved in, IEA
- kynu (kynureninase): involved in, IEA; IBA
- tdo2a (tryptophan 2,3-dioxygenase a): involved in, IEA; ISS; IBA
- tdo2b (tryptophan 2,3-dioxygenase b): involved in, IEA; ISS; IBA

GO term: L-tryptophan catabolic process
The chemical reactions and pathways resulting in the breakdown of L-tryptophan.
Identifier: GO:0006569
Synonyms: tryptophan breakdown; tryptophan catabolism; tryptophan degradation
Parent terms: is a amino acid catabolic process; is a aromatic amino acid catabolic process; is a indole-containing compound catabolic process; is a proteinogenic amino acid catabolic process
